Organism: Homo sapiens
Source: Harmonizome dataset OMIM Gene-Disease Associations
Set type: phenotype
Association: gene-phenotype associations by literature evidence for phenotype-causing gene mutations
Measurement: association by literature curation

Genes (1):
DMD

Gene list: duchenne muscular dystrophy
A muscular dystrophy that has_material_basis_in X-linked disease caused by mutations in the DMD gene found on the X chromosome. It is characterized by rapidly progressing muscle weakness and muscle atrophy initially involving the lower extremities and eventually affecting the whole body. It affects males whereas females can be carriers. The symptoms start before the age of six and may appear at infancy. (Human Disease Ontology, DOID_11723)
Link: http://www.omim.org/entry/310200
